Organism: Homo sapiens
Source: Rat Genome Database disease ontology annotations
Evidence codes: IAGP association of genotype and phenotype

Genes annotated directly (1):
- HID1 (HID1 domain containing): IAGP from ClinVar; IAGP from OMIM; IAGP from ClinVar PMID:25741868

Disease: developmental and epileptic encephalopathy 105
A developmental and epileptic encephalopathy characterized by onset of seizures and pituitary insufficiency in the first weeks or months of life with profoundly impaired development that has material basis in homozygous or compound heterozygous mutation in the HID1 gene on chromosome 17q25.
Identifier: DOID:0070391
Synonyms: DEE105; Developmental and Epileptic Encephalopathy 105 with Hypopituitarism; early infantile epileptic encephalopathy 105
Parent terms: is a autosomal recessive disease; is a developmental and epileptic encephalopathy; is a hypopituitarism
